Relations of Homo sapiens DPF2 in MSigDB transcription factor motif sets, through Pathway Commons

DPF2 has its expression controlled by ITGAL; LEF1; MAZ; NRF1; REPIN1; SP1; STAT5A.